Organism: Rattus norvegicus
Source: Rat Genome Database disease ontology annotations
Evidence codes: ISO sequence orthology

Genes annotated directly (2):
- Wdr45 (WD repeat domain 45): ISO from ClinVar PMID:25741868
- Cacna1a (calcium voltage-gated channel subunit alpha1 A): ISO from OMIM; ISO from ClinVar PMID:10024348; ISO from CTD PMID:11985388

Disease: familial hemiplegic migraine 1
A familial hemiplegic migraine that is commonly associated with cerebellar degeneration and has material basis in heterozygous mutation in CACNA1A on 19p13.
Identifier: DOID:0111181
Synonyms: familial hemiplegic migraine 1 with progressive cerebellar ataxia; familial hemiplegic migraine1 with progressive cerebellar ataxia; Familial Hemiplegic Migraine, Type 1; FHM; FHM1; MHP1
Parent terms: is a cerebellar ataxia; is a familial hemiplegic migraine
